# GMP

Organism: Homo sapiens
Source: Harmonizome dataset MW Enzyme Metabolite Associations
Set type: metabolite
Association: protein-metabolite associations from low-throughput or high-throughput metabolomics studies
Measurement: association by data aggregation

Genes (11):
GUK1, ENTPD5, ENTPD8, ENPP1, GMPR, NT5C1B-RDH14, CANT1, HPRT1, GMPR2, LIG1, GMPS

Link: https://www.kegg.jp/entry/C00144
